all-trans-retinol dehydrogenase (NAD+) activity
Homo sapiens, Gene Ontology annotations

Catalysis of the reaction: all-trans-retinol--[retinol-binding protein] + NAD+ = all-trans-retinal--[retinol-binding protein] + H+ + NADH. Recognizes the substrate both in free form and when bound to cellular-retinol-binding-protein (CRBP1), but has higher affinity for the bound form.

Identifier: GO:0004745
Parent terms: is a alcohol dehydrogenase (NAD+) activity
Aspect: molecular function
Evidence codes: EXP inferred from experiment; IBA biological aspect of ancestor; IDA direct assay; IEA electronic annotation; ISS sequence or structural similarity; TAS traceable author statement

Genes annotated directly (20):
- ADH1A (alcohol dehydrogenase 1A (class I), alpha polypeptide): enables, IBA
- ADH1B (alcohol dehydrogenase 1B (class I), beta polypeptide): enables, IDA PMID:15369820; EXP PMID:16787387; IEA; IBA
- ADH1C (alcohol dehydrogenase 1C (class I), gamma polypeptide): enables, IBA
- ADH4 (alcohol dehydrogenase 4 (class II), pi polypeptide): enables, IDA PMID:10514444; IDA PMID:15369820; IDA PMID:16787387; IDA PMID:17279314; 1 more
- ADH6 (alcohol dehydrogenase 6 (class V)): enables, IBA
- ADH7 (alcohol dehydrogenase 7 (class IV), mu or sigma polypeptide): enables, IDA PMID:11997393; IDA PMID:15369820; IDA PMID:16787387; IDA PMID:7876099; 3 more
- AKR1C3 (aldo-keto reductase family 1 member C3): enables, IDA PMID:21851338
- DHRS3 (dehydrogenase/reductase 3): enables, IBA; IEA
- DHRS7C (dehydrogenase/reductase 7C): enables, IEA; ISS
- DHRS9 (dehydrogenase/reductase 9): enables, IDA PMID:11304534; TAS; IEA; IBA
- HSD17B13 (hydroxysteroid 17-beta dehydrogenase 13): enables, EXP PMID:30415504; EXP PMID:32973038; IEA
- HSD17B6 (hydroxysteroid 17-beta dehydrogenase 6): enables, IDA PMID:10896656; IDA PMID:11360992; IEA; IBA
- RDH10 (retinol dehydrogenase 10): enables, IDA PMID:12407145; IDA PMID:19458327; TAS; IEA
- RDH11 (retinol dehydrogenase 11): enables, TAS; ISS
- RDH12 (retinol dehydrogenase 12): enables, IDA PMID:12226107; IEA
- RDH16 (retinol dehydrogenase 16): enables, IDA PMID:10329026; IDA PMID:12534290; IDA PMID:9677409; TAS PMID:9677409; 3 more
- RDH5 (retinol dehydrogenase 5): enables, IDA PMID:11675386; TAS PMID:9115228; TAS; IBA; 1 more
- RDH8 (retinol dehydrogenase 8): enables, TAS PMID:10753906; IBA; IEA
- SDR16C5 (short chain dehydrogenase/reductase family 16C member 5): enables, IDA PMID:18926804; IDA PMID:19102727; TAS; IEA; 1 more
- SDR9C7 (short chain dehydrogenase/reductase family 9C member 7): enables, IDA (has input all-trans-retinal) PMID:19703561; IBA

Shown not to apply (1):
- AKR1A1 (aldo-keto reductase family 1 member A1): enables, ISS
